GO term: four-way junction helicase activity
Species: Homo sapiens
Database: Gene Ontology annotations
Description: Unwinding a DNA helix of DNA containing four-way junctions, including Holliday junctions, driven by ATP hydrolysis.
Identifier: GO:0009378
Synonyms: ATP-dependent four-way junction DNA helicase activity; ATP-dependent four-way junction helicase activity
Parent terms: is a DNA helicase activity
Aspect: molecular function
Evidence codes: IBA biological aspect of ancestor; IDA direct assay; NAS non-traceable author statement

Genes annotated directly (2):
- WRN (WRN RecQ like helicase): enables, IDA PMID:11433031; IDA (part of telomere maintenance) PMID:11735402; IBA
- BLM (BLM RecQ like helicase): enables, IDA PMID:11433031; IDA (part of telomere maintenance) PMID:11735402; IDA PMID:12818200; IDA PMID:25901030; 1 more

Genes annotated directly: enables, IBA (5):
- FANCM (FA complementation group M)
- RECQL (RecQ like helicase)
- RECQL4 (RecQ like helicase 4)
- RECQL5 (RecQ like helicase 5)
- SMARCAL1 (SNF2 related chromatin remodeling annealing helicase 1)

Complexes and other annotated entities (1):
- BTR double Holliday Junction dissolution complex: enables, NAS PMID:23543748
